# resistance to chemicals: decreased (diuron)

Organism: Saccharomyces cerevisiae S288C
Source: Saccharomyces Genome Database phenotype annotations

Genes whose perturbation gives this phenotype (1):
- VMR1 (putative ATP-binding cassette multidrug transporter VMR1): null, classical genetics PMID:20846144

Parent terms: is a resistance to chemicals: decreased
